# Hypobetalipoproteinemias

Organism: Homo sapiens
Source: Enrichr library DisGeNET
Set type: genes associated with a disease
Resource: https://www.disgenet.org

Genes (22):
- ANGPTL3 (angiopoietin like 3)
- APOA1 (apolipoprotein A1)
- APOA5 (apolipoprotein A5)
- APOB (apolipoprotein B)
- APOC2 (apolipoprotein C2)
- APOC3 (apolipoprotein C3)
- APOE (apolipoprotein E)
- CAD (carbamoyl-phosphate synthetase 2, aspartate transcarbamylase, and dihydroorotase)
- CCT5 (chaperonin containing TCP1 subunit 5)
- COG2 (component of oligomeric golgi complex 2)
- EFNA5 (ephrin A5)
- LDLR (low density lipoprotein receptor)
- LPA (lipoprotein(a))
- MSMO1 (methylsterol monooxygenase 1)
- MT1B (metallothionein 1B)
- MTTP (microsomal triglyceride transfer protein)
- PANK2 (pantothenate kinase 2)
- PCSK9 (proprotein convertase subtilisin/kexin type 9)
- PLA2G7 (phospholipase A2 group VII)
- PRL (prolactin)
- SAR1B (secretion associated Ras related GTPase 1B)
- TYRP1 (tyrosinase related protein 1)
